# Abnormal Lymphocyte Cell Number MP:0000717

Organism: Mus musculus
Source: Enrichr library MGI Mammalian Phenotype Level 4 2024
Set type: genes associated with a phenotype
Resource: http://www.informatics.jax.org/

Genes (22):
- Agtpbp1 (ATP/GTP binding protein 1)
- Arhgef1 (Rho guanine nucleotide exchange factor 1)
- Bhlhe41 (basic helix-loop-helix family, member e41)
- Birc3 (baculoviral IAP repeat-containing 3)
- Dntt (deoxynucleotidyltransferase, terminal)
- Foxn1 (forkhead box N1)
- Foxq1 (forkhead box Q1)
- Il10 (interleukin 10)
- Il2 (interleukin 2)
- Il6 (interleukin 6)
- Impdh2 (inosine monophosphate dehydrogenase 2)
- Inpp5d (inositol polyphosphate-5-phosphatase D)
- Itgam (integrin alpha M)
- Lbr (lamin B receptor)
- Lig4 (ligase IV, DNA, ATP-dependent)
- Nfatc1 (nuclear factor of activated T cells, cytoplasmic, calcineurin dependent 1)
- Nfkb2 (nuclear factor of kappa light polypeptide gene enhancer in B cells 2, p49/p100)
- Rhoh (ras homolog family member H)
- Sh2d1a (SH2 domain containing 1A)
- Stat5b (signal transducer and activator of transcription 5B)
- Tcf3 (transcription factor 3)
- Vav1 (vav guanine nucleotide exchange factor 1)
